# cyclosporin A binding (GO:0016018)

Organism: Homo sapiens
Source: miEAA, GO Annotations indirect mature

microRNAs (460):
hsa-let-7a-5p, hsa-let-7b-5p, hsa-let-7e-5p, hsa-let-7g-5p, hsa-miR-1-3p, hsa-miR-103a-3p, hsa-miR-106b-3p, hsa-miR-106b-5p, hsa-miR-107, hsa-miR-1180-5p, hsa-miR-1182, hsa-miR-1184, hsa-miR-1200, hsa-miR-1202, hsa-miR-1206, hsa-miR-122-5p, hsa-miR-1226-3p, hsa-miR-1227-3p, hsa-miR-124-3p, hsa-miR-1249-5p, hsa-miR-1252-5p, hsa-miR-125b-5p, hsa-miR-126-5p, hsa-miR-1260b, hsa-miR-1263,
hsa-miR-1277-5p, hsa-miR-1279, hsa-miR-128-3p, hsa-miR-1294, hsa-miR-1303, hsa-miR-1304-3p, hsa-miR-1307-3p, hsa-miR-130a-3p, hsa-miR-130a-5p, hsa-miR-130b-3p, hsa-miR-1321, hsa-miR-140-5p, hsa-miR-142-5p, hsa-miR-143-5p, hsa-miR-144-3p, hsa-miR-145-5p, hsa-miR-146a-5p, hsa-miR-146b-5p, hsa-miR-1470, hsa-miR-147a, hsa-miR-150-5p, hsa-miR-15a-5p, hsa-miR-15b-5p, hsa-miR-16-2-3p, hsa-miR-16-5p,
hsa-miR-17-3p, hsa-miR-17-5p, hsa-miR-181a-5p, hsa-miR-181d-3p, hsa-miR-1827, hsa-miR-183-5p, hsa-miR-186-3p, hsa-miR-186-5p, hsa-miR-18a-3p, hsa-miR-18a-5p, hsa-miR-190a-3p, hsa-miR-191-5p, hsa-miR-1910-3p, hsa-miR-1914-3p, hsa-miR-193a-3p, hsa-miR-193a-5p, hsa-miR-193b-3p, hsa-miR-195-3p, hsa-miR-195-5p, hsa-miR-197-3p, hsa-miR-1976, hsa-miR-203b-5p, hsa-miR-204-5p, hsa-miR-2052, hsa-miR-206,
hsa-miR-20a-5p, hsa-miR-20b-5p, hsa-miR-21-5p, hsa-miR-211-3p, hsa-miR-211-5p, hsa-miR-2115-3p, hsa-miR-216a-3p, hsa-miR-218-2-3p, hsa-miR-218-5p, hsa-miR-223-5p, hsa-miR-2276-3p, hsa-miR-2278, hsa-miR-23a-3p, hsa-miR-23b-3p, hsa-miR-23c, hsa-miR-24-3p, hsa-miR-25-3p, hsa-miR-2681-5p, hsa-miR-26a-5p, hsa-miR-26b-5p, hsa-miR-27a-3p, hsa-miR-27b-3p, hsa-miR-2861, hsa-miR-29b-1-5p, hsa-miR-29b-3p,
hsa-miR-301a-3p, hsa-miR-301b-3p, hsa-miR-3065-3p, hsa-miR-3074-3p, hsa-miR-3074-5p, hsa-miR-30a-5p, hsa-miR-30c-1-3p, hsa-miR-31-3p, hsa-miR-31-5p, hsa-miR-3124-3p, hsa-miR-3127-3p, hsa-miR-3129-3p, hsa-miR-3133, hsa-miR-3136-5p, hsa-miR-3140-5p, hsa-miR-3148, hsa-miR-3156-3p, hsa-miR-3156-5p, hsa-miR-3161, hsa-miR-3163, hsa-miR-3166, hsa-miR-3176, hsa-miR-3184-5p, hsa-miR-3185, hsa-miR-3190-3p,
hsa-miR-3194-5p, hsa-miR-32-3p, hsa-miR-32-5p, hsa-miR-3200-3p, hsa-miR-320a-3p, hsa-miR-320b, hsa-miR-323a-5p, hsa-miR-324-3p, hsa-miR-324-5p, hsa-miR-329-3p, hsa-miR-330-3p, hsa-miR-331-3p, hsa-miR-335-5p, hsa-miR-338-5p, hsa-miR-33a-3p, hsa-miR-33a-5p, hsa-miR-33b-5p, hsa-miR-340-5p, hsa-miR-342-3p, hsa-miR-342-5p, hsa-miR-34a-5p, hsa-miR-361-3p, hsa-miR-361-5p, hsa-miR-3612, hsa-miR-3616-5p,
hsa-miR-362-3p, hsa-miR-362-5p, hsa-miR-3622a-3p, hsa-miR-3622a-5p, hsa-miR-3622b-3p, hsa-miR-363-3p, hsa-miR-363-5p, hsa-miR-3658, hsa-miR-3663-5p, hsa-miR-3664-5p, hsa-miR-3666, hsa-miR-367-3p, hsa-miR-3677-5p, hsa-miR-3681-3p, hsa-miR-3688-5p, hsa-miR-369-3p, hsa-miR-376a-3p, hsa-miR-378a-5p, hsa-miR-3907, hsa-miR-3944-5p, hsa-miR-3972, hsa-miR-3973, hsa-miR-3976, hsa-miR-409-3p, hsa-miR-421,
hsa-miR-423-3p, hsa-miR-423-5p, hsa-miR-424-5p, hsa-miR-4252, hsa-miR-4270, hsa-miR-4295, hsa-miR-4299, hsa-miR-4300, hsa-miR-4301, hsa-miR-431-5p, hsa-miR-4310, hsa-miR-4311, hsa-miR-4316, hsa-miR-4324, hsa-miR-4327, hsa-miR-4328, hsa-miR-4418, hsa-miR-4422, hsa-miR-4423-3p, hsa-miR-4423-5p, hsa-miR-4426, hsa-miR-4438, hsa-miR-4439, hsa-miR-4441, hsa-miR-4456,
hsa-miR-4460, hsa-miR-4463, hsa-miR-4468, hsa-miR-4471, hsa-miR-4476, hsa-miR-4477a, hsa-miR-4481, hsa-miR-4486, hsa-miR-4487, hsa-miR-4494, hsa-miR-4501, hsa-miR-4502, hsa-miR-4504, hsa-miR-4524a-3p, hsa-miR-4524b-3p, hsa-miR-4537, hsa-miR-454-3p, hsa-miR-455-3p, hsa-miR-4635, hsa-miR-4640-5p, hsa-miR-4647, hsa-miR-4649-5p, hsa-miR-4651, hsa-miR-4655-5p, hsa-miR-4662a-3p,
hsa-miR-4662a-5p, hsa-miR-4662b, hsa-miR-4664-5p, hsa-miR-4667-3p, hsa-miR-4668-3p, hsa-miR-4668-5p, hsa-miR-4678, hsa-miR-4688, hsa-miR-4695-3p, hsa-miR-4699-3p, hsa-miR-4701-5p, hsa-miR-4704-5p, hsa-miR-4707-5p, hsa-miR-4708-5p, hsa-miR-4714-3p, hsa-miR-4722-3p, hsa-miR-4726-5p, hsa-miR-4733-5p, hsa-miR-4738-3p, hsa-miR-4739, hsa-miR-4745-5p, hsa-miR-4755-5p, hsa-miR-4756-5p, hsa-miR-4772-3p, hsa-miR-4773,
hsa-miR-4775, hsa-miR-4778-5p, hsa-miR-4781-3p, hsa-miR-4781-5p, hsa-miR-4793-3p, hsa-miR-4795-3p, hsa-miR-4795-5p, hsa-miR-4797-5p, hsa-miR-4802-3p, hsa-miR-490-3p, hsa-miR-496, hsa-miR-497-3p, hsa-miR-497-5p, hsa-miR-4999-5p, hsa-miR-5003-5p, hsa-miR-5006-3p, hsa-miR-5007-5p, hsa-miR-500a-5p, hsa-miR-500b-5p, hsa-miR-501-5p, hsa-miR-5010-3p, hsa-miR-5011-5p, hsa-miR-504-3p, hsa-miR-504-5p, hsa-miR-508-5p,
hsa-miR-509-3-5p, hsa-miR-509-5p, hsa-miR-510-3p, hsa-miR-511-3p, hsa-miR-513a-5p, hsa-miR-515-5p, hsa-miR-5186, hsa-miR-5189-3p, hsa-miR-5194, hsa-miR-519a-3p, hsa-miR-519b-3p, hsa-miR-519c-3p, hsa-miR-519d-3p, hsa-miR-519e-5p, hsa-miR-520d-5p, hsa-miR-520g-3p, hsa-miR-520h, hsa-miR-525-3p, hsa-miR-532-3p, hsa-miR-539-5p, hsa-miR-542-3p, hsa-miR-544a, hsa-miR-544b, hsa-miR-548aa, hsa-miR-548ac,
hsa-miR-548ao-5p, hsa-miR-548ap-3p, hsa-miR-548as-3p, hsa-miR-548at-3p, hsa-miR-548at-5p, hsa-miR-548ax, hsa-miR-548ay-3p, hsa-miR-548bb-3p, hsa-miR-548c-3p, hsa-miR-548d-3p, hsa-miR-548h-3p, hsa-miR-548q, hsa-miR-548t-3p, hsa-miR-548u, hsa-miR-548v, hsa-miR-548z, hsa-miR-550b-2-5p, hsa-miR-551b-5p, hsa-miR-5582-5p, hsa-miR-5583-5p, hsa-miR-5584-5p, hsa-miR-5587-3p, hsa-miR-5590-3p, hsa-miR-5591-5p, hsa-miR-561-3p,
hsa-miR-562, hsa-miR-5689, hsa-miR-5692a, hsa-miR-5693, hsa-miR-5698, hsa-miR-570-3p, hsa-miR-572, hsa-miR-573, hsa-miR-574-5p, hsa-miR-578, hsa-miR-580-5p, hsa-miR-584-5p, hsa-miR-588, hsa-miR-589-5p, hsa-miR-599, hsa-miR-603, hsa-miR-606, hsa-miR-6068, hsa-miR-608, hsa-miR-610, hsa-miR-6128, hsa-miR-613, hsa-miR-6131, hsa-miR-615-3p, hsa-miR-615-5p,
hsa-miR-623, hsa-miR-625-5p, hsa-miR-629-3p, hsa-miR-630, hsa-miR-642a-3p, hsa-miR-642b-3p, hsa-miR-6499-3p, hsa-miR-650, hsa-miR-6501-3p, hsa-miR-6501-5p, hsa-miR-6507-3p, hsa-miR-6507-5p, hsa-miR-6508-3p, hsa-miR-651-3p, hsa-miR-6511a-5p, hsa-miR-6512-3p, hsa-miR-6515-5p, hsa-miR-6516-3p, hsa-miR-6516-5p, hsa-miR-656-3p, hsa-miR-660-3p, hsa-miR-661, hsa-miR-665, hsa-miR-6718-5p, hsa-miR-6720-5p,
hsa-miR-6726-5p, hsa-miR-6727-3p, hsa-miR-6729-5p, hsa-miR-6734-3p, hsa-miR-6734-5p, hsa-miR-6735-3p, hsa-miR-6737-5p, hsa-miR-6738-5p, hsa-miR-6743-5p, hsa-miR-6745, hsa-miR-6747-3p, hsa-miR-6747-5p, hsa-miR-6750-5p, hsa-miR-6752-3p, hsa-miR-6754-5p, hsa-miR-6756-3p, hsa-miR-6758-3p, hsa-miR-6763-3p, hsa-miR-6768-3p, hsa-miR-6777-3p, hsa-miR-6778-3p, hsa-miR-6782-5p, hsa-miR-6783-5p, hsa-miR-6784-5p, hsa-miR-6787-3p,
hsa-miR-6795-3p, hsa-miR-6797-5p, hsa-miR-6801-3p, hsa-miR-6802-3p, hsa-miR-6810-3p, hsa-miR-6811-3p, hsa-miR-6812-5p, hsa-miR-6818-5p, hsa-miR-6819-5p, hsa-miR-6822-5p, hsa-miR-6826-3p, hsa-miR-6830-5p, hsa-miR-6833-5p, hsa-miR-6838-5p, hsa-miR-6843-3p, hsa-miR-6845-3p, hsa-miR-6848-3p, hsa-miR-6849-3p, hsa-miR-6867-5p, hsa-miR-6873-5p, hsa-miR-6875-3p, hsa-miR-6876-5p, hsa-miR-6880-5p, hsa-miR-6883-3p, hsa-miR-6887-3p,
hsa-miR-6890-5p, hsa-miR-7-5p, hsa-miR-708-5p, hsa-miR-7114-3p, hsa-miR-7114-5p, hsa-miR-7152-5p, hsa-miR-7153-5p, hsa-miR-7157-5p, hsa-miR-7161-5p, hsa-miR-744-3p, hsa-miR-758-5p, hsa-miR-760, hsa-miR-766-3p, hsa-miR-766-5p, hsa-miR-7703, hsa-miR-7704, hsa-miR-7847-3p, hsa-miR-7851-3p, hsa-miR-7856-5p, hsa-miR-7978, hsa-miR-8055, hsa-miR-8059, hsa-miR-8063, hsa-miR-8066, hsa-miR-8087,
hsa-miR-8485, hsa-miR-876-3p, hsa-miR-888-3p, hsa-miR-9-3p, hsa-miR-920, hsa-miR-92a-3p, hsa-miR-92b-3p, hsa-miR-93-5p, hsa-miR-939-3p, hsa-miR-943
